NCKAP1L
Homo sapiens, Harmonizome dataset Pathway Commons Protein-Protein Interactions

NCK-associated protein 1-like. This gene encodes a member of the HEM family of tissue-specific transmembrane proteins which are highly conserved from invertebrates through mammals. This gene is only expressed in hematopoietic cells. The encoded protein is a part of the Scar/WAVE complex which plays an important role in regulating cell shape in both metazoans and plants. Alternatively spliced transcript variants encoding different isoforms have been found.[provided by RefSeq, May 2010] (NCBI Entrez Gene Database, 3071)

Link: http://www.ncbi.nlm.nih.gov/gene/3071
Set type: interacting protein
Association: protein-protein associations from low-throughput or high-throughput protein-protein interaction data
Measurement: association by data aggregation

Genes (357):
AARS1, ABCD1, ACLY, ACOT8, ACTG1, ACTG2, ACTN1, ACTN2, ACTN3, ACTN4, ADK, AFG3L2, AGPAT5, AHCY, AIMP1, ALAD, ALDH18A1, ALDH1L2, ALDH2, AP1B1, AP2B1, AP3B1, APEH, ARHGAP4, ARHGEF2,
ARHGEF7, ATAD1, ATAD3A, ATAD3C, ATG7, ATL3, ATP1A1, ATP1A2, ATP1A3, ATP1A4, ATP2A1, ATP2A2, ATP2A3, ATP2B1, ATP2B2, ATP2B3, ATP2B4, ATP4A, ATP5F1B, ATP6V1A, ATP6V1B2, ATP6V1H, ATXN10, BABAM2, BAG6,
BUB3, BZW2, CAMK2D, CAND1, CANX, CAP1, CAPN2, CAPZA1, CARD9, CARS1, CAT, CCT2, CCT3, CCT5, CCT6A, CCT7, CCT8, CDC37, CHI3L1, CKAP4, CLGN, CLTC, CNOT10, CNOT11, CNOT3,
COLGALT1, COPA, COPB1, COPB2, COPE, COPG1, COPG2, CORO7, CPSF6, CPT1A, CSDE1, CSE1L, CSTF3, CTPS1, CTPS2, CUL4A, CUL4B, CYFIP1, CYFIP2, CYRIA, CYRIB, DARS1, DCTN2, DDB1, DDOST,
DHCR24, DHCR7, DHX15, DHX9, DLST, DNAJA1, DNAJA2, DNAJC9, DNM1, DNM1L, DNM2, DNM3, DOCK8, DPYSL2, DYNC1I2, DYNC1LI2, EEF1D, EEF1G, EEF2, EFTUD2, EIF3B, EIF3D, EIF3F, EIF3H, EIF4A1,
EIF4A2, EIF4G1, EIF4G3, ELMO2, ERGIC3, ERLIN1, ERLIN2, ESYT1, ESYT2, EXOC5, FAF2, FAR1, FASN, FDFT1, FKBP8, GALK1, GARS1, GART, GAS7, GFPT1, GFPT2, GMPS, GNA12, GNA13, GNAI2,
GNAI3, GNAL, GNAO1, GNAS, GNAT3, GRK2, GRK3, HADHA, HADHB, HARS1, HAT1, HEATR3, HNRNPD, HNRNPH1, HNRNPM, HNRNPR, HSP90AA1, HSP90AA2P, HSP90AA4P, HSP90AB1, HSP90AB2P, HSP90AB4P, HSP90B1, HSPA9, HSPD1,
IARS1, IDH1, IDH2, IKBIP, IKBKB, IKBKG, ILKAP, IMMT, IMPDH2, IPO5, IPO7, IPO8, IPO9, ITGB2, KARS1, KCTD12, KHSRP, KIF5A, KIF5B, KIF5C, KLC1, KPNB1, KTN1, LANCL1, LARS1,
LCP1, LMAN2, LPCAT1, LPCAT2, LRPPRC, LRRC8C, M6PR, MAPK1, MARS1, MCM2, MCM4, MCM6, MOGS, MSH2, MTA2, MYH9, MYO1E, MYO1F, NCAPG, NCSTN, NDUFS1, NEK9, NIBAN1, NOMO1, NONO,
NOTCH1, NRDC, NSF, NUCLEOLIN, OGDH, OGDHL, OLA1, OPLAH, OTULINL, PABPC1, PABPC3, PABPC4, PAICS, PCBP1, PCBP2, PDCD6IP, PDHA1, PDHB, PDIA6, PFKL, PFKP, PHGDH, PLAA, PLIN3, PLOD1,
PLS1, PLS3, POLD1, PPA2, PPP1CA, PPP1CB, PPP1CC, PPP2CB, PPP2R2A, PPT1, PRKACA, PRKACB, PRKAG1, PRKCD, PRKDC, PRMT1, PRMT5, PRPF40A, PRR4, PSMC3, PSMC4, PSMC5, PSMC6, PSMD1, PSMD11,
PSMD12, PSMD13, PSMD14, PSMD2, PSMD3, PSMD6, PSMD7, PTK2B, QARS, RARS1, RBBP4, RNH1, RNPEP, RPLP0, RPS6KA1, RPS6KA2, RPS6KA3, RRM1, SART3, SCAMP3, SCCPDH, SCFD2, SCYL1, SDHA, SEC23B,
SEC63, SERPINB8, SERPINH1, SF3A1, SFXN3, SH3BP1, SLC1A5, SLC25A12, SLC25A13, SLC25A24, SLC3A2, SLC7A5, SMARCB1, SQOR, SRPRA, STAT3, STXBP2, SUN2, SURF4, SYNCRIP, TARS1, TECR, TIMM50, TMPO, TNPO1,
TNPO2, TPP1, TRAP1, TRIM28, TRIP13, TUBAL3, TUBB1, TUBB3, TUBB4A, TUBB8, TUFM, UBA1, UBA7, UBC, UBE3C, UQCRC2, USP15, VARS1, VCP, VDAC2, VPS35, WASHC5, WDR77, XPO1, XPO4,
XPO7, XPOT, XRCC4, XRCC5, XRCC6, ZMPSTE24, ZWILCH
